maintenance of blood vessel diameter homeostasis by renin-angiotensin
Gallus gallus, Gene Ontology annotations

The process in which the diameter of a blood vessel is changed due to activity of the renin-angiotensin system.

Identifier: GO:0002034
Synonyms: regulation of blood vessel diameter by renin-angiotensin
Parent terms: is a regulation of systemic arterial blood pressure by renin-angiotensin; is a blood vessel diameter maintenance
Child terms with annotated genes: angiotensin-mediated vasodilation involved in regulation of systemic arterial blood pressure (1)
Aspect: biological process
Evidence codes: IEA electronic annotation; ISS sequence or structural similarity

Genes annotated directly (3):
- AGT (angiotensinogen): involved in, IEA
- AGTR1 (angiotensin II receptor type 1): involved in, ISS; IEA
- SERPINF2 (serpin family F member 2): involved in, IEA

Further genes annotated to more specific terms (1):
AGTR2
